Organism: Aspergillus nidulans FGSC A4
Source: Gene Ontology annotations
Aspect: biological process
Evidence codes: IBA biological aspect of ancestor; IEA electronic annotation

Genes annotated directly (1):
- ANIA_00270 (pyridoxal kinase): involved in, IBA; IEA

GO term: pyridoxal 5'-phosphate salvage
Any process that generates pyridoxal 5'-phosphate, the active form of vitamin B6, from derivatives of it without de novo synthesis.
Identifier: GO:0009443
Synonyms: pyridoxal 5' phosphate salvage
Parent terms: is a pyridoxal 5'-phosphate biosynthetic process; is a metabolic compound salvage
